Organism: Danio rerio
Source: Gene Ontology annotations
Aspect: biological process
Evidence codes: IBA biological aspect of ancestor; IEA electronic annotation; IMP mutant phenotype; ISS sequence or structural similarity

Genes annotated directly (9):
- amer1 (APC membrane recruitment protein 1): acts upstream of or within, IMP PMID:38255806
- creb3l2 (cAMP responsive element binding protein 3 like 2): involved in, ISS
- hcfc1b (host cell factor C1b): acts upstream of or within, IMP PMID:25281006
- mustn1a (musculoskeletal, embryonic nuclear protein 1a): involved in, IEA
- mustn1b (musculoskeletal, embryonic nuclear protein 1b): involved in, IEA
- pappaa (pregnancy-associated plasma protein A, pappalysin 1a): acts upstream of or within, IMP PMID:39215168
- runx2b (RUNX family transcription factor 2b): acts upstream of or within, IMP PMID:17013873
- sox9a (SRY-box transcription factor 9a): involved in, IBA
- wnt5b (wingless-type MMTV integration site family, member 5b): acts upstream of or within, IMP PMID:9007254

Further genes annotated to more specific terms (5):
- sulf2a (sulfatase 2a)
- sulf2b (sulfatase 2b)
- gfpt1 (glutamine--fructose-6-phosphate transaminase 1)
- tsku (tsukushi small leucine rich proteoglycan homolog (Xenopus laevis))
- gnptab (N-acetylglucosamine-1-phosphate transferase subunits alpha and beta)

GO term: chondrocyte differentiation
The process in which a chondroblast acquires specialized structural and/or functional features of a chondrocyte. A chondrocyte is a polymorphic cell that forms cartilage.
Identifier: GO:0002062
Parent terms: is a cell differentiation; part of cartilage development
Child terms with annotated genes: chondrocyte development (5); chondrocyte differentiation involved in endochondral bone morphogenesis (1)
